MYB49 binding targets
Arabidopsis thaliana, Plant Cistrome DAP-seq (O'Malley et al. 2016)

Family: MYB
Product: myb domain protein 49
GEO sample: GSM1925451
Assay: DAP-seq on native, methylated leaf genomic DNA
Peaks: 6147
Target rule: peak summit from 1,000 bp upstream to 200 bp downstream of the gene start

Genes with a peak near their start (1982):
AT3G03160, AT1G23220, AT4G17280, PAS1, AT5G49665, UMAMIT19, GLP8, AT4G26365, MYB4, AT2G34110, AT2G22370, STP12, AT1G23980, AT3G11810, AT5G66580, AT3G44850, AT5G22700, AT3G47050, NUDT11, AT2G31590, TSK, AT5G47180, AT5G43690, AT5G17090, AT5G51910,
AT3G57072, AT1G35180, NDA2, AT3G57250, AT2G43740, AT5G26600, AT4G01355, FKBP13, AT2G42060, AT1G22290, AT3G53960, AT4G01730, KCS1, AT1G29670, ABCG2, SGP1, WRKY68, LOG7, AT1G04140, AT1G18980, AT3G49140, KPHMT1, AT1G78210, AT1G06020, AT2G04480,
RS40, AT2G24700, AT5G23180, AT3G13228, AT1G19970, AT1G13310, TBL30, AT1G44990, ABCG6, CLPP4, AT1G31370, AT2G01800, AT1G78790, AT2G47380, AT3G55573, OCT1, AT5G27889, WRKY46, AT3G14760, AT1G74790, AT3G05602, AT5G02850, NIT4, AT4G33080, AT1G12320,
AT1G64470, AT1G09320, AT5G07571, AT2G34590, PLP5, AT3G44810, AT5G25360, AT2G42310, AT1G54540, TPR12, AT5G56840, AT2G07240, AT2G33705, YLS5, GSTU4, AT2G12646, AGO4, AT5G15180, AT2G23450, PUM3, LAC13, MIR402, AT3G03940, AT4G03630, TRM14,
AT1G64460, AT1G64680, AT2G34210, AT1G51230, ATR2, GSTF10, AT5G56480, OCT6, AT4G21903, CRK36, LCR58, CPK14, AT5G45120, CPFTSY, AT5G14160, AT4G28230, AT1G28680, cdc2cAt, AT1G62863, AT1G60783, AT3G52470, AT2G44130, AT3G08630, ACA11, MIR159a,
GRF12, AT1G76940, AT4G14368, RHS8, ACR6, AT1G54775, AT3G61678, AT4G03420, GSTT2, AT2G21100, AT4G20420, MIR869, CH1, FLC, AT4G03380, AT3G45800, AT4G26400, AT1G08760, KAT5, AT3G61680, AT3G25795, AT5G09480, AT1G03820, ABA4, AT1G15002,
EMB1080, AT3G19910, RUS6, AT1G08050, AT5G41130, ATSPO11-1, AT1G30750, AT3G03430, AT5G16100, AT2G36770, AT1G14755, AT5G19830, AT5G29054, PP2-B14, RGS1, FTSZ2-2, CCB1, AT3G13590, AT3G01880, APG1, NF-YB1, AT2G32885, AT3G09510, AT1G20816, UBC30,
AT5G58787, AT2G20500, AT1G23350, DET1, MEE60, AT4G38030, AT3G22080, AT3G20395, SYP122, CUL2, MEE26, AT5G65620, AT1G68860, AT1G73066, AT1G49700, AT2G46375, CPK27, LPR1, J20, C4H, AT2G47370, AT3G09405, FKBP53, UGT71C4, AT1G65481,
AT3G57340, ALDH2B7, AT1G74360, AT5G22920, ACS9, AT3G05230, AT1G26160, AT1G07795, AT3G03140, SESA1, AT2G36355, AT5G60380, AT1G57765, AT4G37022, AT5G64401, AT5G03668, FD3, AT2G43310, AT3G60370, AT4G30470, AT3G54570, AT1G69350, PRP39, AT1G09390, AT2G23690,
AT2G45040, RRA2, GSNAP, ROT3, AT3G05746, GPDHC1, PnsB5, AT4G21630, AKR2B, AT3G03240, CKL6, ftsh7, ACA2, AT1G27695, AT3G04780, ATERDJ3A, ZFP1, SYP73, FOLK, AT5G40510, AT2G24681, CYP86A8, AT1G09176, RFC3, TLP18.3,
AT4G33865, MYB6, AT1G15250, NBS1, AT1G02952, AT1G18760, AT5G44360, AT2G41170, HAI2, WAKL6, AT3G24040, AT2G45300, AT1G17430, cICDH, UGT88A1, 4CL2, ILP1, CINV1, AT1G64600, AT2G17710, AT3G15770, IRX1, AT2G20921, AT1G35181, AT1G77670,
AT2G46494, AT2G40010, NAS4, AT5G14470, AT1G23120, GSTU8, IAA15, AT1G78400, CYP705A6, SS2, AT1G49450, DL1E, RGTA1, GolS2, CEL5, AT3G50800, AT2G01600, AT3G02390, AT1G61670, AT2G01510, AT2G32487, AT1G77370, AT3G61810, AT1G51745, AT5G11130,
AT4G09110, AT5G10420, MSL5, XBAT33, DHAR1, AT4G16630, MYB80, CYP79A3P, AT2G36500, AT3G01960, ASP4, AT1G12390, AT5G26960, AT5G43190, AT5G60150, AT3G56220, AT1G15385, AT5G39770, AT1G12310, AT3G26380, MSD1, AT2G47500, AT1G78110, AT2G34185, LCR27,
AT3G62336, AT2G43160, MIOX1, AT1G75800, FCA, AT1G77855, AT5G41660, GSH2, MIR835, AT4G39470, FAD3, AT5G05640, AT5G44550, AT4G01245, FUS12, ERF1, AT2G37478, AT1G25530, AT5G11980, AT3G47342, GA2OX4, MTHFR1, ARR7, AT2G36881, VAMP725,
BZIP27, AGO9, AT2G28426, CHR11, ISA3, FAR4, AT1G14260, BCAT-1, AT5G54145, AT1G04810, AT4G12380, AT5G39960, AT1G50020, ALDH3H1, AT5G62140, CDC20.2, CLE26, AT5G38520, bHLH38, AT5G54067, UGT71C3, AT5G55320, AT2G38550, AT5G63480, ATL63,
AT5G15790, AT2G17240, AT1G71015, AT1G28815, AT2G37580, AT1G56310, AT3G11560, AT4G22030, AT1G48990, AT4G23760, AT5G19840, ATPXG2, AT4G27870, AT5G25820, VPS45, AT1G65870, AT2G34620, WOX8, VAMP714, AT1G56233, FMO GS-OX1, AT3G23460, AT1G16210, AT1G56230, SHN1,
AT4G12500, CAM5, WRKY39, KNAT7, AT2G38240, TSBtype2, AT3G11000, AT3G24600, AT3G55870, AT2G48130, AT3G07470, PP2-B13, AT5G11650, AT2G24480, AGT2, UMAMIT8, AT5G32450, AT5G19580, AT3G48180, NIP7;1, SYTC, AT1G56385, AT1G52200, SQP1, LAP1,
AT4G24070, AT5G58784, AT4G29700, AT1G47480, AT1G18265, AT4G34035, AT1G67670, AT3G25950, AT4G12545, AT1G21420, GRX480, MIR413, AT3G29630, WRKY15, AT4G36610, AT1G07040, AT2G38870, AT5G14140, AT3G56230, PSF2, APG2, AT3G55020, AT1G19540, GAUT11, AT2G35070,
AT1G67700, AT5G17160, AT2G35750, AT5G51580, PROPEP3, AT3G12540, AT3G27630, AT1G55890, AT3G58330, AT5G47260, ACS11, AT2G43390, AT3G33530, AT1G50691, AT5G27470, AT2G17680, SPS1F, AT4G27130, AT4G18460, LCR61, APX1, AT1G56320, WRKY41, AT5G03310, AT3G51510,
MAT3, GUN1, DOT1, eEF-1Bb1, FRA1, WRKY74, AT4G36945, AT4G22050, MEE3, ZFP8, AT1G22403, HOS10, AT4G06599, AT1G15010, AT2G29040, NRPE5, DRL1, AT2G48160, AT3G51930, DGR1, CYP86C2, AT3G10200, AT4G13450, FLN2, PRAF1,
AT5G01910, GRF7, AT3G56250, EXO70A2, AT5G16567, AT2G28970, PAG1, AT1G75180, AT2G40935, AT3G03880, HHP1, AT2G34610, RL1, AT1G26761, AT4G26880, AT3G26760, RABA6a, arpc2b, AT2G30850, MIR390b, AT3G54680, AT4G35170, AT4G26580, AT4G13820, AT1G72950,
AT4G37480, SERAT2;1, AT2G06845, AT1G77660, AT3G53600, LACS2, RPT3, scpl28, AT1G24320, ABCC11, HCD1, AT4G38730, J8, AT1G18735, AT1G36675, AT2G40020, MIR833a, DHNAT1, HBP5, AT5G05060, QQT1, AT3G60760, AT5G55620, AT3G15630, AT1G66530,
NPSN13, AT4G25690, SURF1, AT3G05920, PDF2, IQD3, AT3G66652, AT4G38080, AT1G19190, AT1G33070, MPK19, sks18, UBQ9, BIL4, GSH1, MAPR3, AT1G55270, JAZ10, AT3G25640, ICME-LIKE1, NAC057, AT1G69250, AT1G23330, AT5G54000, AT2G17760,
GL2, CAT2, AT3G15010, AT3G09060, MTHFR2, MEMB11, AT3G45850, AT4G37290, AT1G73900, AT3G60590, GLX2-1, TPX2, SLAH1, AT1G11785, AT3G52550, AT3G58540, AT3G07320, AT1G05270, NF-YC8, AT1G75460, AT4G23880, AT3G50200, RKL1, HP6, AT2G45750,
AT5G24190, AT2G24470, LLG1, AT1G32630, ZW2, AT1G27580, AT4G05340, GEA6, PSAT, GSTU19, AT3G29310, AT2G35744, AT1G69170, AT4G18850, AT3G25221, MEE53, AT2G37480, AT1G69190, BCDH BETA1, AT2G35585, AT1G63010, AT1G03700, CYP71A28, AT4G19980, AT4G21213,
PIF4, ABCG34, AT3G59180, AT5G06685, RCI2B, AT5G23330, GRF3, AT4G38980, AT5G65130, ECP63, AT3G01580, AT2G31620, CSA1, AT1G61770, AT1G50954, AT3G49320, AT5G47710, AT4G22753, AT5G43930, AT3G50810, AT4G28360, AT1G76065, RLP25, HAM1, AT5G40382,
AT3G03610, ATPMEPCRD, AT5G19485, VSR2, AT1G06265, iqd9, AT3G45935, AT1G07460, AGL75, AT1G22540, AT1G68670, CINV2, AT1G45231, AT1G07450, AT1G69710, AT59, CAD5, AT1G73890, LOX2, PMP22, AT4G20230, AT2G19680, MLO11, GPK1, ADR1,
AT4G16980, AT2G41810, ABCB28, AT3G25150, PRR5, UGT84B1, AT2G38600, AT2G04115, AT5G53990, AT3G17120, AT5G02670, AT5G18150, AT1G21780, GATA17, WRKY24, APC11, AT4G15960, AT4G05040, RGXT3, AT4G39720, AT3G14380, AT1G19485, UBP21, ROP1, AT3G46680,
AT5G51390, EIF4G, CLPB4, AT1G80865, SUC1, AT5G28500, AT5G36930, AVP1, AT3G48880, AT1G56270, AT1G52100, AT3G50682, AT5G19590, IPT7, CYP77A9, PBP1, AT4G28460, AT5G11020, 4CL8, AT1G02470, AT5G03970, AT2G23270, POLA2, RARE1, AT2G46290,
PGSIP1, CYSC1, NSP4, AT3G21351, MAPKKK18, AT5G02615, AT1G24600, CAD1, AT1G71280, AT4G09810, EHB1, AT5G59140, AT1G47330, AT2G37670, AT1G09220, AT5G20120, EMB2745, PGDH, AT2G42990, INT1, AT2G01010, RGLG3, AT4G02660, SDS, AT1G11850,
AT1G35516, AT3G02880, AT1G33170, AT2G43440, ATG12A, AT4G24975, AT2G31730, APPR6, AT3G51710, GLN1.3, PTR5, MYB89, AT3G21330, AT3G49645, AT5G14130, AT3G62270, NdhU, UTR5, AT1G26815, CK1, RAB8C, AT2G41990, TT4, AT2G45850, SCRL13,
cPT5, UGT84B2, AT4G27560, AT4G10510, AT2G42030, AT1G66310, CYP81D5, RABA2D, AT4G33910, EXO70G2, AT1G29220, PGPS2, WTF1, AT5G14150, AT5G04270, ABCG28, PAP1, SAM1, FRO1, AT3G29034, AT2G45870, FBH4, AT5G60750, AT4G21930, AT5G58530,
AT4G39320, MAC3B, AT1G16350, AT2G44430, AT3G16210, THO5, GSTF9, AT1G78480, AT4G32430, AT4G20820, AT1G24735, AT1G78420, AT3G03700, AT1G66820, AT3G45840, STN8, UVR3, APK, AT5G60710, AT3G05741, UMAMIT36, AT4G19645, CYP82F1, CASP5, AT5G34828,
TPS4, AT1G10900, AGP30, AT1G63870, AT5G45920, AT1G48160, SK42, AT3G51230, AT1G44970, CHX19, AT2G29210, AT1G11360, AT5G17000, MIR2111a, AT3G27570, RSH2, AT5G44400, AT5G57840, AT1G26916, CB5-B, OEP6, GUT2, AT1G29785, ADH1, AT2G28960,
AT1G60400, TKI1, CYP79B3, AT3G14750, AT2G14440, AT3G49820, LAP5, RLK, AT1G70581, AT2G16760, CYP98A3, AT1G05450, AT4G27570, SLK1, AT2G35390, LysoPL2, KUP5, HOL2, AT1G18820, AT5G58400, AT5G61865, AT1G20270, CYP83A1, AT4G12220, ACR8,
AT2G38152, ABCG33, CYP96A2, CPK33, AT3G33528, AT3G10195, IMPA-5, AT4G39955, AT4G10030, ADT6, AT5G44720, AT2G41905, AT3G49055, AT1G78560, AT4G20390, AT1G34350, AT1G22890, DRT101, AT3G55860, CHIA, AT1G68850, AT1G80245, AT2G42360, NPGR2, AT2G32190,
AT3G49440, G18F, NOI, AT1G52820, GDH1, AT1G29500, SCL30, AT1G29070, AT1G21540, AT1G75370, JAZ5, AT5G50070, LACS9, AT3G26616, MYB33, LCR29, AT1G01450, AT1G77500, BEH1, AT3G13760, UGT73B3, AT3G50350, AOP3, AT4G16970, AT5G65015,
AT5G11410, EDA4, CDT1, AT1G12440, UMAMIT45, AT1G32172, AT3G11285, SAM-2, AT1G10000, PEX3-1, HMGB5, AT5G58790, AT1G15770, ABCI19, TH8, DSEL, AT1G16180, AT5G11600, RIN4, BCAT4, CCD1, AT5G56260, AT2G27940, BASS2, RTV1,
PRA1.G2, AT5G23890, AT1G48830, AT1G25570, PROPEP2, MIR866, AT3G10590, AT1G21590, RBL7, TTG2, AT5G37040, AT1G35830, ACX3, SEP2, AT4G35030, AT3G50400, JMJ18, AT3G55420, AT1G31490, LOB, SVB, WNK4, NPL41, VSP2, SMT2,
UGT78D3, AT4G10820, AT1G54610, AT5G20860, AT3G03400, ANK1, AT2G28620, AT1G76070, AGL61, CORI3, AT3G23570, NF-YC9, BIO1, AT5G10350, NAC032, AT5G62210, AT3G11210, AT4G34800, AT1G24560, AT5G66890, AT2G37070, VAMP726, AT5G54300, HAK5, LpxD2,
AT1G71070, SNL4, AT1G20220, ATG8G, AT1G07220, NAC2, AT3G24750, AT1G77620, PDF1A, AT5G33370, IBH1, AT3G09980, GLB1, AT3G46170, AT1G24140, PHOS32, PDLP4, AT3G11325, FLA1, LAC16, AT5G44170, BT2, AT1G45010, AT2G38500, AT2G37680,
AT4G04480, AT2G24030, AT4G24810, AT4G38040, RD20, AT5G06010, AT5G17410, AT3G51670, GulLO4, CYP78A8, AT3G61490, AT1G04840, AT1G20290, AT5G61280, AT3G04440, AT2G28140, AT3G55580, MIR169m, FRK1, B120, AT3G48940, AT5G44220, AT4G21902, HSP93-III, MIRO3,
MYB111, AT2G22590, ANNAT2, AGP9, AT1G69150, AT4G38670, ERF12, AT2G37500, FdC1, AT2G22510, C/VIF2, AT3G50337, WRKY56, LRB1, AT1G48698, AT2G43320, AT2G07687, AT1G69470, LAC12, ACD32.1, MIR171b, NFXL1, AT2G18770, ABCG29, DJ1F,
AT1G24010, AT1G76550, KEA1, AT5G16920, AT1G63140, CTF2A, AT2G43420, AT5G05945, PUP8, PBG1, AT5G51950, AT2G33710, MYB43, AT2G37660, LCR63, AT2G21430, AT3G62590, MIR396b, UXS6, AT2G18162, AT2G24580, AT2G42100, AT1G69252, AT4G23205, MYB105,
AT1G14430, AT1G03830, RPS5B, HSL2, AT3G16940, AT3G14280, AT4G32470, MBD9, AT3G18930, AT1G56040, AT4G10160, EMB1135, YLS2, EXP3, RANGAP1, AT3G04360, AT4G18905, AT1G01570, AT1G66360, TDP1, AT2G29600, AT3G11402, MCM8, AT5G60580, AT3G27200,
NF-YA6, PSK2, AT5G10160, CP12-3, AT1G24330, AGL67, AT5G64010, CYP83B1, AT1G34510, CCD8, LBD38, AT1G61150, MYB42, AT3G12880, AT3G26960, AT4G10603, AT5G52552, BCE2, MS2, AT4G10430, LBO1, HB52, RHM1, AT3G22160, VPS60.1,
PIP2;5, AT1G03390, NUDT17, GAUT14, AT1G72240, AT2G03370, AT4G39756, AT5G52130, scpl25, AT4G11400, RABA5a, AGL103, AT3G05320, GH3.4, SEC15B, RAB7B, EMB2743, AT3G01980, CDKD1;1, AT3G50120, AT1G62045, QRT3, AT5G65687, AT2G43700, MIR167c,
ILR2, AT1G18320, AT3G50123, AT5G55140, AT5G54020, AT1G12570, AT5G07475, AT2G04400, AT5G02550, AGP18, AT5G06570, MYB84, ERD2B, AT1G18290, AT3G45220, ABCB20, AT5G44090, AT2G14860, AT5G57860, WAK4, AT1G62190, UXS3, APT1, AT5G48020, AT4G11450,
AT1G01230, AT5G38314, SKIP3, AT4G08210, NRT2.6, AT1G53542, AT4G35220, ABI1, AT5G51530, LOG2, UBP9, AT2G37030, AAPT1, HTH, Cpn60beta3, AT5G24610, ABCG23, LAC1, AT5G23840, AT5G60060, SPP1, AT2G14255, AT5G16250, AT1G47280, LBD1,
AT4G25680, AT1G30780, AT1G16560, AT3G60200, QWRF8, AT1G56020, AT2G46735, AT1G17960, ABCG16, AT1G12460, AT3G17070, AT4G12230, AT3G50420, MEE55, GALS2, AT2G28940, AT3G17520, AT1G47940, PRP2, FOP1, AT5G16740, AT1G70050, PLP8, AT2G07190, bZIP2,
COR15B, AT3G62988, AAP8, MYB117, AT5G66710, CYP702A8, SUT4, CYP86A4, AT5G52330, RPS18C, AT5G53730, BIR6, RSZ22a, AT2G38823, SLT1, AT4G36440, KCR1, AT1G67328, AT1G15120, AT5G11225, AT4G29970, AT5G02540, AT5G47400, AT1G23710, NF-YC1,
AT5G03445, AT2G31005, TOM40, USP, AT1G75760, SPL7, AT5G61970, AT3G05600, AT4G26483, AT4G32140, RPS2, AT3G24030, SAL1, AT3G11800, GUT15, KAB1, CRLK1, AT1G07885, AT1G20280, AT3G13226, IAA29, COL2, AT2G24545, ROP2, MYB3,
RTFL15, PANK2, AT3G51400, MYB67, EMB3119, AT3G07480, AT1G62978, AT4G23103, SAPX, AT3G06390, GSTU28, YUC11, AT2G21340, AT4G21640, AT4G18580, AT5G66370, AT5G26731, AT3G49840, AT5G04970, ARAC5, AOX1C, PLP4, AT3G52170, AT5G47250, KCS10,
MTPB1, AT1G26930, AT1G21530, Tudor2, AT5G27930, AK-LYS1, ST4B, GSTU20, AT1G15260, AT1G12050, AT1G07760, AT5G39410, AT1G77520, NEK5, AT3G11490, AT3G26750, AT4G20840, AT1G56050, CYP710A2, WRKY43, AT5G62580, NS1, AT3G11300, RXF26, KUP9,
RECQSIM, AT1G09130, AT1G55210, AT3G19370, AT5G66550, AT1G64610, AT1G72590, EXO70G1, RPT2, UND, PAP29, CYP87A2, AT5G35480, APX5, SYP61, AT3G43291, AT5G58920, AT1G61240, MPK9, AT5G58620, STE14A, AT1G55880, AT5G37690, AT5G43175, AT2G22890,
AT2G31210, AT5G54585, AT3G50685, HCT, NAC096, AT4G20350, IDL1, CIPK2, AT3G59650, AT5G51980, AT1G21990, AT2G19160, TUA3, ATKDSA2, ATA1, AT1G65483, HB-8, AT1G17970, AT1G03935, AT2G27500, AT3G10350, AT1G67635, AT2G21120, AT1G24388, EDA21,
AT3G48115, GPAT7, PAL1, AT3G06105, AT4G28362, KAI2, AT2G39110, AT3G52285, AT1G52857, AT5G43100, ATN1, AT4G33170, CBL3, AT5G48790, ULT2, AT1G13635, AT5G21378, OASA1, VAP27-2, TSD2, RNR2A, AT5G47700, AT2G22880, rps15ab, ACLB-1,
AT2G26130, AT4G05030, AT3G19360, AT4G11680, AT2G16225, TOPP2, NAC058, AT2G03380, ASF1B, MEF9, WRKY60, AT1G19980, UMAMIT37, AT3G26440, AT3G45680, AT5G08250, CYP79B2, TRM31, AT3G59080, ZCF125, AT1G05650, SSL1, AT5G53710, GolS10, PBL1,
AT1G14170, AT5G36920, AT3G01450, ACLA-2, AT4G25672, AT5G52550, AT4G21926, PTR6, AT4G28450, SPX1, AT1G68875, ABCE3, AT5G55180, AT3G11100, ATL5, DDL, AT4G17680, AT2G22530, LBD20, AGL52, AT1G59453, NHO1, AT3G01961, AT2G34510, SHM4,
AT2G17210, AT5G54360, chx28, FUR1, AT4G29630, RPL3P, SSL3, AT1G51650, AT2G04910, DGK6, PTAC18, CPK34, HEMD, AT3G16710, AT1G58420, AT5G26300, AT4G02420, AT2G28770, AT1G12000, AT1G78060, ADT1, AT4G26940, VIM2, CYP96A9, ABCG18,
AT4G37445, AT3G53050, AT1G29850, AT2G29340, BZIP17, AT1G22320, AT5G36100, AT5G55750, AT3G17570, CCoAOMT1, LpxK, AT5G59105, AT5G13900, MIPS3, AT3G61700, AT3G28460, AT4G25320, ETFQO, AT1G72230, AT1G53541, RALFL24, AT4G11970, PRX52, AT2G32880, CIPK8,
MAM1, AT1G64235, AT1G06340, AT5G55340, GORK, TSB1, AT3G61389, AT3G03773, AtRZ-1c, DFR, AT1G58170, ARR3, RLK902, AT5G58640, AT1G23110, AT2G24683, UCH3, PHT2;1, AT3G26950, AT3G44230, PRMT3, AT2G18480, AT3G25790, PELPK2, AT5G22270,
AT2G36210, AT5G22390, AT5G39493, AT4G10070, AT1G23560, EMB1144, ATMAP65-6, AT4G03540, AT1G16220, DUF4, AT5G55125, CLE20, APR1, AT3G57890, AT5G09880, AT2G19385, AT5G27890, AT3G11780, AT1G71970, AT1G53633, AT5G09655, AT5G23520, UGT78D1, PDH-E1 ALPHA, AT3G51270,
AT5G42840, EXO70H2, PELPK1, AT3G60560, AT1G04778, AT2G23120, AT2G30150, HISN6B, AT3G08960, AT4G25692, AT3G03150, AT2G29710, AAP3, AT5G38510, ABCI12, MUB6, AT3G12870, AT5G26620, CBP60G, CYS2, MTM1, AT1G32410, AT1G14120, AT2G42150, PRMT6,
AT3G06750, AT3G04300, AT5G26330, COL4, AT3G13990, AT2G24310, CYP716A1, AT5G46080, CYCP4;3, CIPK18, AT4G26650, AT1G12411, FBA4, IIL1, PUM19, SDH6, AT1G26620, RAD52-2, CYP96A4, AT2G37200, AT5G19060, AT5G38310, AT2G05920, AT4G36700, CAM9,
AT4G32272, AT2G17723, CHX9, AT3G62350, AT4G16530, AT1G26218, AT4G11690, FRS8, AT3G24840, AT2G31010, AT1G75580, AT1G70130, DOF2.4, AT3G51700, AT3G22450, TRN1, AT5G26720, GLX1, SMP1, AT5G38790, HFR1, AT2G19750, AT1G48690, AT2G43260, PRORP3,
AT2G05420, BAS, AT3G54250, AT1G63080, AT5G07820, AT2G28870, PAS2, AT1G10350, AT2G48030, AT5G24760, AT5G20500, AT3G27500, ATSK12, AT3G17130, AT3G13660, XBAT34, AT2G24880, AT3G19850, AT5G14520, AT3G49330, AT5G27238, AT5G55980, AT5G02640, AT4G07965, AT3G22620,
AT1G73350, AT1G01355, AT5G48710, AT5G01020, RbcX2, AT5G15640, AT4G01023, HSD6, iqd32, AT1G26200, AT3G59110, SHT, AT3G25030, AT2G40070, AT3G62097, AT1G12451, AT2G22200, AT2G46850, AT2G26750, AT5G23170, GPAT4, AT5G25320, WRI4, NAC049, CYP96A11,
AT4G30310, AT4G18593, AT5G49690, OFP17, AT5G23240, AT1G22470, AT1G24575, AT1G71110, LUL2, AT1G21470, AT3G22600, AT4G33160, AER, AT2G31100, AT1G75190, IPK1, AT1G62333, AT2G30350, AT1G22065, AT1G29880, AT4G11745, AT4G15820, MIR167d, MIR864, AT1G07700,
TIL1, AT4G29950, AT3G20510, RTFL19, AT4G24130, AT5G45910, AT2G45860, WRKY62, AT3G07750, AT1G01115, emb2191, FATB, PCS2, AT2G35410, AT2G46550, UBP5, AT4G26582, AT1G70390, AT4G24430, AT5G02240, AT4G33565, AT1G64370, AT5G42232, AT4G13860, AT5G43530,
AT1G27590, AT1G24210, AT5G18840, AE7, AT5G63350, GPAT5, AT3G14960, SAC52, AT1G29000, AT2G35747, MIR393a, AT1G77940, ROPGEF6, CXE12, AT2G21200, AT3G56750, AT1G59790, AT4G22470, AT5G24430, MIR171c, ADT4, CRL2, AT1G14550, CBR, AT5G23750,
LYM3, AT3G54085, AT5G38378, VAMP721, AT5G58540, AT1G60420, AT3G46240, PMEPCRF, AT5G25300, AT4G00695, AT3G22540, AT1G14225, ACLA-1, AT5G61300, AT4G30670, BAG4, AT4G01516, PRP39-2, FZR3, AT2G42760, AT3G51660, MAP65-1, AT4G13918, AT1G02030, AAE18,
GER1, AT1G76010, AT2G37690, MFP2, AT3G46410, AT1G29790, AT3G44450, AT4G29030, AT5G53720, AT1G76170, AT2G31215, CPK18, NRT2.3, CYP704B1, RWP1, AT5G04860, BGLU17, AT2G01023, AT2G40520, SNOR108, LAP3, AT5G19370, AT5G03120, AT5G64816, AT1G68810,
AT3G01810, PYD4, AT1G03710, HCS1, SWI3B, ALDH3I1, AT3G42550, AT5G55860, RPN10, AT3G11320, BPC6, F3H, AT1G04800, AT3G27640, AT5G39230, AT2G40116, AT5G42060, NF-YC4, AT4G13100, STS, SGB1, AT1G72010, OFP5, AT4G16550, AT1G69570,
WRI1, MKP2, AT3G22845, AT1G67350, UBC17, AT1G71691, COP9, AT3G08890, AUG5, TRA2, AT3G59750, MKK10, AT4G39040, TSA1, AHP3, MYB23, AT1G06470, AT3G09010, NSP1, AT3G19900, AT2G23910, AT2G44230, AT4G35910, SRF8, AT5G16720,
ESP, AT1G74250, EMB2107, TOPP1, AT4G15970, AT4G25030, KCS2, AT2G21570, MAP70-4, AT3G50280, AT5G09910, AT1G15290, ABF3, UGT85A5, GNA1, AT2G41160, PSD3, WRKY31, AT2G31090, AT2G33650, ZAT6, SCO2, AT5G14980, AT4G25670, AT3G44326,
RWA4, AT2G38544, AT4G23740, AT1G48570, PME2, AT5G24180, AT3G47347, ENDO5, AT3G15920, MUR1, AT1G51380, NUDX15, AT5G15300, SNX2b, AT3G60450, TRP1, AT3G61800, LCR12, AT1G14230, COBL8, AT1G53543, AT1G66110, AT3G44765, AT2G36295, AT2G35580,
AAE15, AT4G31740, ERF1-3, AT5G62350, AT5G40570, AT1G69900, CER10, AT5G66240, AT2G25355, AT1G74300, AT1G27050, NIP2, AT5G59680, AT5G59840, KCS6, CER4, AT3G07460, AT5G43570, AT1G79710, AT1G61795, PHB5, AT1G31390, SFGH, SUS5, AT3G10260,
AT1G71780, AT3G47610, AT5G34780, AT4G12870, ATIM, AP19, AT1G80030, AT1G06240, BBX13, AT2G36290, AT1G72510, AT1G72580, AT1G77600, AT1G66810, AT1G64910, IRX3, AT5G22020, AT1G02110, CRK1, AT1G80520, AT5G02580, AT3G54530, AT1G30730, HMA1, AT3G26920,
AT3G04220, HB-2, CRK12, AT1G32928, AT4G34550, FLS3, AT1G20370
